# HOXB5 (homeobox B5)

Organism: Homo sapiens
Source: ChIP-Atlas target genes
Method: ChIP-seq peaks within 1 kb of the transcription start site, averaged over public experiments; at most 1,000 genes are listed

Genes ranked by mean peak score (947):
TBC1D10B, MYL11, NPAS4, SH2D3C, NRL, DCAF11, P4HB, DEPP1, AP3M2, BMAL1, ALDH3B1, PPP5C, ING3, RBL2, PGP, HOXA13, PIH1D1, DOLPP1, ARID4A, HTR5A, ZFP64, MPND, IQSEC3, CPLX2, CNOT1,
MORC3, TSLIG1, RBBP4, VPS29, RAD9B, ANKRD1, AKR1E2, WDR74, PEF1, DHX40, TYW2, RAB37, UBALD2, UBE3C, TBL1X, TK1, KPNB1, PPP5D1P, CALM3, STK25, ZNF280D, CYB561, RIN2, CWC25, CHD1,
NEK7, OTX1, ZCCHC7, XKR7, SUMO2, RILPL1, ZFYVE27, CDIP1, PCBP1, PRAF2, C12orf57, ABCA3, COPS6, SNAP25, TSHZ1, PGAP2, SFT2D2, LENG9, OPLAH, CCDC86, BAX, ARHGDIA, SNX12, SRP19, RRP1B,
HSF2BP, SLC7A5, NFE2L1, ADNP, UCKL1, DVL2, SKA2, PRR11, MTRNR2L2, KDM7A, SCRIB, ZNF628, SMDT1, RNF227, WDR90, ZNF473, VRK3, PDE4A, EZR, NOC3L, PNPO, IKBKG, TRIM44, CCR7, SMARCD2,
TDRKH, SIRT4, ATL3, SNF8, RAMAC, HM13, BCL7C, SNRPA, ACTMAP, HOXC9, BABAM1, CCDC124, LUC7L3, NDUFS8, FOXRED2, L1CAM, FGL1, SNRPB2, PUF60, PLD3, C19orf47, SLC33A2, SUMO3, MIS12, KHSRP,
DERL2, CHGB, ZNF302, RGMB, CCDC88C, TMEM17, TMCO6, NHLRC1, RNF130, CDK5RAP2, SECISBP2, SMC1B, RIBC2, POLE4, NOP53, NBR1, RAD9A, LRRC37A3, PLD1, INSIG2, UBE2Q1, MRPL27, EME1, COMMD4, XKR9,
SRRM2, LACTB2, CDK5RAP3, HLTF, RGPD2, RGPD1, RAB4A, CCDC88A, AXL, ATP9B, TMED1, ATF6, RALGDS, E2F6, SERP1, EIF2A, CHMP3, ZNF574, BCL7B, PTPRS, IMPDH2, MPDU1, LOC100996842, LARP1, ZNF749,
MED7, SHLD1, HOXA3, CYB5R4, SRRM3, EIF3B, MAPT, GAA, CIZ1, KANSL3, GCN1, CASC3, COX16, RFT1, VPS16, PCED1A, KIF2A, ZBTB45, DNMT3A, SGTA, CLCN7, PEMT, FASN, CABIN1, TOM1L2,
DRC3, TARBP2, DRG2, ING4, SLC44A1, HES4, HPCA, EIF2D, C15orf40, TTI2, SMAD2, RANGRF, NCOA5, MXD1, DNAJB4, STAT3, SPX, LEMD3, NAPEPLD, PSMD3, HERPUD1, ZNF239, TACO1, MFF, MCRIP1,
TINF2, KAT5, ALKBH3, ARHGEF1, RBFOX2, FBXL5, SNAPC5, GSR, SCRT2, GABPB2, BARHL1, TSEN54, FOXK2, CASKIN2, BMPR2, RPS6, ZBTB35, UCP2, RNASEH1, DNAJC11, PTP4A3, SARS2, MRPS12, HEXA, ODC1,
PET117, NDUFAB1, KAT14, TMEM185B, FLYWCH1, PRPSAP1, DPY19L4, CSTF2T, ZNF783, SEH1L, ANKS6, SCRT1, CCDC97, PRKAG2, FAM161A, CKLF-CMTM1, CKLF, CFAP20, GFER, RCCD1, AP2A2, TXLNA, ZNF484, WBP1, USP31,
RBBP5, RBL1, ZNF497, HACD2, RFC1, THUMPD2, RAB3GAP2, COX5A, ZNF529, OLA1, EVI5, GDI2, RPS5, PEDS1-UBE2V1, PEDS1, NFASC, UBE2D2, POLDIP3, SPTY2D1, PHF12, CPPED1, LDHA, MVK, C10orf88, PPP6R1,
ENO1, C15orf61, LCLAT1, RNF213, WWP2, USP40, TEDC1, ERLN, SLC39A3, RRN3, FGGY, CHD4, GCFC2, DRC4, GOLGA3, AVPI1, RANBP2, RAB8A, TOLLIP, TDRD7, GBA1, DENND3, TMEM71, RARB, PHF20L1,
MTRNR2L8, TBCB, POLR2I, LUC7L, RXRA, PSMF1, HIRIP3, STX4, CPEB4, ZNF2, UBE2S, BMERB1, TMEM186, TEX14, RAD51C, PMM2, PC, ARL2, SYP, HES3, SEC24C, HSPBAP1, SUPV3L1, EXT1, ST3GAL2,
NANP, KLHL20, SCAPER, FTL, PMS2, DDX1, AIMP2, ST3GAL5, PITPNA, WDR11, RNF32, UGT2B7, SEZ6, SEC14L1, LAMP1, ATP5MC2, VMA21, HENMT1, PARP2, PAFAH1B2, NADK2, LSM14A, IBA57, AIP, TMEM268,
SUPT7L, SLC4A1AP, POGK, ULK2, UBB, CHRNB2, WDR36, MEX3D, MAP4K1, EIF3K, COPS4, C1orf174, RABEP1, C2CD5, GTF3C3, CLPX, USF1, SCYL3, ZNF615, ZFP37, CCDC92B, SCAMP5, ORMDL3, MRTO4, EMC1,
DPP3, UBXN2A, TRPM7, SIRT2, NFKBIB, TRIP4, ATRN, ZNF511, TUBGCP2, PRORP, PPP2R3C, MARCHF4, EFCAB6, DYNLRB2, DMPK, ZZEF1, TMEM116, SMG8, SLC24A1, SETD5, RPS7, MRPL53, INTS14, ERP29, CYB5D2,
ALKBH2, SND1, TCHP, MRPL44, WTIP, LRRC10B, IMPACT, WDR81, UGT2B11, TMEM181, NSG2, GEMIN7, BTBD3, NGRN, DUSP12, DDX42, CSTF1, CCDC47, AURKA, AKT3, UTP11, PARVA, NR3C1, WDPCP, MDH1,
KDM4A, ZNF280C, SNRPD3, PLEKHF2, GUCD1, SLC35F6, RPP25, RAB7A, KCNK12, GSTA4, GALM, DLGAP4, THNSL1, RMND5A, MTMR10, KLF11, SPATA17, GPATCH2, TMEM145, SNX19, SNTB2, LAGE3, IL11RA, GGACT, FGFRL1,
CCDC137, ANKHD1-EIF4EBP3, ANKHD1, ZNF544, URGCP, UBE2D4, RGS9BP, NUMBL, LATS2, JUP, ANKRD27, ZNF461, RHBDD1, LZTR1, TRIM16L, TBC1D15, CAMLG, ZNF644, S100A2, CLNS1A, ZNF598, THUMPD3, PPAN-P2RY11, PPAN, NFX1,
MRPL45, CRADD, ALG6, ZBTB38, USP36, UBAC1, THEM4, PRMT3, KAT7, ALG10B, TATDN3, PLEKHG4, NSL1, NARF, MSH6, COQ8A, SLC25A10, NR1H2, ING5, CLTB, CEP131, CBR1, TPBGL, SPG11, RYBP,
NMRAL1, MKRN2, MDM2, IFRD2, HMOX2, GSK3B, VPS33A, PMVK, COPS7A, RNF187, PIGW, NUBP1, MYO1D, MYO19, MPV17L2, CHMP6, TXNDC15, SLC25A6, SAE1, RPL31, CNTLN, C1orf74, DSTYK, DDX50, ZCCHC4,
TMBIM4, SPOP, SLC25A51, TGFB1I1, SVOP, NBN, KDM5C, IWS1, DHDDS, CFAP36, CELF6, UQCC1, THOC6, SLK, LEKR1, HCFC1R1, FAAP24, CEP89, TCF25, RAD54L2, ANKRD40, VPS25, TOMM40, EXD1, CHP1,
LIAT1, TOR1A, NDUFS3, KBTBD4, EPC1, ZNF614, MTF2, FLOT1, TTC28, STX6, SMARCA4, B3GAT3, ATG9A, ANKZF1, RNF135, PAXBP1, BFSP1, ACACA, TPRKB, TBC1D17, SYN1, RUFY1, MED23, MCOLN1, DCAF10,
AKT1S1, ZNF7, SLX4IP, NOXA1, FMNL3, CLPB, CFDP1, ANKRD13A, TREX1, NCBP3, GTF3C4, FNBP4, DRAM1, DDX31, CTSF, CALM2, ARFGEF2, ZNF507, TICRR, PRKCE, PLLP, GINS1, EFTUD2, CPNE4, DNAAF19,
AVEN, PRIM1, PAQR4, PABPC1, KMT5B, RPTOR, NUTM1, NOP10, GPATCH8, DDX23, ZFAND4, SRRT, RHOF, GDAP1, C17orf58, ARHGAP39, ZNF717, ZNF527, USP37, TIA1, TENT2, SPTBN1, SLC16A13, NDUFS7, KRR1,
KDM3A, DYRK1B, CNOT9, C5orf24, TMEM80, RNF13, NUP62, MTHFD1, MED31, IL4I1, HSP90B1, DEAF1, C17orf100, ATP5MF-PTCD1, ATP5MF, ATF5, ZNF383, ZNF250, TSC2, THG1L, RAB3C, PLEKHG2, NTHL1, NELFB, CHMP2A,
ATAD2B, AQR, ZNF585A, ZFP3, VASP, HBQ1, FAAP20, AP5S1, ALDH3A2, ZNF8, ZNF79, TRUB2, SUPT5H, PRCC, POLR3E, NSUN5, MYBBP1A, IREB2, EIF2AK2, CREBL2, COQ4, TEFM, NUDCD3, NDRG1, HLCS,
UBE2Q2, SQSTM1, PDE7A, KMT2D, ZNF75A, ZNF565, ZNF428, ZNF146, WASHC2C, TIGD7, SRFBP1, SPAG4, SP2, ME3, LUC7L2, FMC1-LUC7L2, EEF2K, DHRS7B, ZNF181, TAOK2, PPIA, GTPBP8, EIF3F, CCDC91, ABCF3,
ZC3H6, NME1-NME2, NME1, NEK9, DCPS, CAPNS1, ATP5F1E, VPS9D1, UBE2E3, SRSF7, RNF220, MLF1, LAMTOR1, GFUS, CEBPA, ZNF609, ZNF229, SREBF1, POLR2M, PDE12, PAF1, KLHL12, AURKAIP1, TTC7A, TSSC4,
TEN1, SPTAN1, SCAND1, RPS13, PIP4P1, MCMBP, MCFD2, KDM4C, FAM53C, CYREN, CELSR3, CDC25C, ACOX1, SLC22A4, SDHAF1, POLD1, PIMREG, EDC4, CCAR1, BLOC1S1, ZC2HC1C, SYVN1, SREK1, PUM2, NAA50,
ATP6V1A, ANKRD18A, AKAP10, ACYP1, PSMC4, MAN2C1, TXNIP, KLHL35, HEXIM2, RIMOC1, C19orf25, UBOX5, UBAP2, SRSF6, GALC, FASTKD5, DHX8, CCZ1B, ADORA2B, ZNF300, STIP1, MIF4GD, DNA2, ZNF84, SPAG7,
PNPT1, CMTM3, BANP, ATG101, ZMYND8, PTPRH, PSME3, IDH3B, HNRNPL, ZNF518A, SGPL1, RFFL, LTBR, ITFG2, DYNC1LI2, AGPS, UTP18, MBTD1, HAGH, FAHD1, DHRS13, TSPAN10, SMG1, NPLOC4, NOL11,
HIBCH, TM9SF4, TFPT, SMN2, SMN1, PRPF31, LRRC8B, UBQLN4, THEM6, SURF6, RIC8B, POLG, LAMTOR2, INO80B, ERCC1, ERAL1, ZNF524, UQCRQ, RBM14-RBM4, RBM14, IQCH, HIGD2B, GNL3L, GDF9, FIZ1,
EPOP, BBS4, AAGAB, VPS45, ITGB1BP1, FAM133B, DTD1, DLG4, CPSF3, C19orf12, SLX1B, SLX1A, RPS14, BOLA2B, BOLA2, ARPP19, THBS4, SRCAP, SNRPD1, PLSCR3, MTX3, LOC730183, HNRNPH1, DYNC2I2, USP15,
TSNAXIP1, SEPTIN9, RANBP10, PIP4K2B, P2RY6, NFE2L2, MAN1B1, HNRNPA0, FCHSD2, CARS1, ZNF570, ZNF569, ZBTB4, RRP36, RAD52, POLR2A, NAGPA, CAPN2, ZC3H3, ANKAR, NSD2, MAZ, MIS18BP1, CIART, VPS4B,
TM9SF1, KPTN, COX20, ZNF331, ZC3H4, MLH3, WDR62, U2AF2, THAP8, SMARCB1, NAA38, CYB5D1, POLG2, ATIC, ANKRD13D, ZBTB14, IFT38, ZNF460, SETDB2, CAB39L, ZNF77, SCAF1, RAB11A, PIGO, MRPS21,
DEDD, QTRT1, OSCAR, NDUFA3, MACROH2A1, HOMER1, PSMD5, MLLT10, GNB2, ATG16L1, ASPSCR1, METTL2A, WDR89, MRM3, GLOD4, FAM156B, FAM156A, MSL2, PHYKPL, RPL27, RET, SOX9
